Organism: Homo sapiens
Source: Harmonizome dataset DISEASES Text-mining Gene-Disease Association Evidence Scores
Set type: disease
Association: gene-disease associations from automated text-mining of biomedical literature
Measurement: association by text-mining

Genes (113):
HAS1, LGALS7, FURIN, DHX9, IFIT5, RIGI, MX1, TLR3, OASL, NAV2, TLR7, CXCL10, HDAC11, CD79A, NAV1, IRF3, NAGS, CPA1, PCSK6, ZC3HAV1, IGHV1-69, TMPRSS13, OPRK1, KRT37, CD4,
POLI, NAV3, DDX17, ZC3HC1, CLIP1, ST3GAL4, TSPO, ISG20, CBARP, PIGY, PLP2, ERVW-1, HNRNPF, TLR5, NFATC4, ADH6, CLEC4A, CXCL9, TRIM33, CATSPER1, HNRNPM, CCL5, PCSK7, MNT, TNF,
CRK, LRRC25, TMPRSS11D, MDK, GIT1, ST3GAL3, ELOVL2, DUT, HOXB8, RP9, SARS1, RNF19B, CSNK2B, IL6, PDCD10, ROBO4, SLC5A5, MYD88, SHKBP1, FAM131C, FBXO17, BCOR, SRSF3, ADO, CCL19,
PIK3R2, MPIG6B, DNAJC5, ILF3, USP18, SAA2, ENGASE, SERPINA5, TLR10, QPCT, TMPRSS4, CYFIP2, NEU2, SHB, CCL2, GML, ADNP, PAF1, SFTPD, MIR15B, IGHV3-30, PINX1, NCF1C, TMPRSS2, RET,
MASP1, ATOX1, FLAD1, RD3, IFNA1, ARF6, XAF1, PLEKHM3, CRKL, FICD, TNFRSF4, NCF1, ADH5

Gene list: avian influenza
An influenza that results_in infection located_in respiratory tract of humans, domestic and wild birds, has_material_basis_in Influenza A virus, which is transmitted_by contact with infected poultry. Five strains of avian influenza A viruses (H5N1, H7N3, H7N2, H7N7 and H9N2) are known to cause human infections. The infection has_symptom fever, has_symptom cough, has_symptom sore throat, has_symptom muscle aches, has_symptom nausea, has_symptom diarrhea, has_symptom vomiting, has_symptom neurologic changes, has_symptom pneumonia, and has_symptom acute respiratory distress. (Human Disease Ontology, DOID_4492)
